ClinVar Gene-Phenotype Associations 2025
Organism: Homo sapiens
Source: Harmonizome
SNP-phenotype associations curated by ClinVar users from various sources

## Clubfoot
OMIM mapping confirmed by DO. [SN]. (Human Disease Ontology, DOID_11836)
Genes: PITX1, PKD1, TRPV4

## Angioedema
condition similar to urticarai but with swelling occuring in a lower layer of the dermis as well as in the subcutis (Experimental Factor Ontology, EFO_0005532)
Genes: KNG1, MYOF, PLG, SERPING1

## Falls
Genes: COL6A2, SPTLC1

## Hyperprolinemia
An increased concentration of proline in the blood. (Human Phenotype Ontology, HP_0008358)
Genes: ALDH4A1

## Cancer
A malignant neoplasm in which new abnormal tissue grow by excessive cellular division and proliferation more rapidly than normal and continues to grow after the stimuli that initiated the new growth cease. (Experimental Factor Ontology, EFO_0000311)
Genes: SASH1

## Stuttering
An articulation disorder characterized by involuntary sound repetition and disruption or blocking of speech. (Human Disease Ontology, DOID_0060243)
Genes: AP4E1

## MICROCEPH
Genes: RTTN

## Micrognathia
Developmental hypoplasia of the mandible. (Human Phenotype Ontology, HP_0000347)
Genes: CEP290, COL2A1, PGAP2

## Lipodystrophy
Genes: BSCL2, LMNA, LMNB2, PPARG

## POLYMICROGY
Genes: COL3A1

## Collapse
Genes: LMNA

## Spontaneous
Genes: ACVRL1

## ALBIN
Genes: TYRP1

## Acroerythrokeratoderma
Genes: SLURP1

## Hyperglycinuria
An increased concentration of glycine in the urine. (Human Phenotype Ontology, HP_0003108)
Genes: SLC36A2, SLC6A19, SLC6A20

## Sialuria
A lysosomal storage disease characterized by increased sialic acid in the urine. (Human Disease Ontology, DOID_3659)
Genes: GNE

## Poly
Genes: RAD51B, TP53

## Hemivertebrae
Absence of one half of the vertebral body. (Human Phenotype Ontology, HP_0002937)
Genes: DLL3

## Synpolydactyly
Genes: FBLN1, HOXD13

## BCR-A
Genes: MSH6

## Strabismus
Genes: CACNA1A, FOXG1, PTPN11, SLC2A1

## PI
Genes: SERPINA1

## Cystinuria
An amino acid metabolic disorder that involves the formation of cystine stones in the kidneys, ureter, and bladder. (Human Disease Ontology, DOID_9266)
Genes: SLC3A1, SLC7A9

## Anencephaly
Genes: CC2D2A, PUS3

## Polysyndactyly
Polysyndactyly or PPD4 is a form of preaxial polydactyly of fingers (see this term), a limb malformation syndrome, characterized by the presence of a thumb showing the mildest degree of duplication, being broad, bifid or with radially deviated distal phalanx. Syndactyly of various degrees of third-and-fourth fingers is occasionally present. (Orphanet Rare Disease Ontology, Orphanet_93338)
Genes: GLI3

## Osteopenia
Osteopenia refers to a reduction in bone mineral density (BMD) below normal peak BMD but not low enough to be classified as osteoporosis. According to the WHO, osteopenia is characterized by a value of BMD more than 1 standard deviation below the young adult mean, but less than 2 standard deviations below this value. (Human Phenotype Ontology, HP_0000938)
Genes: CARD11, COL1A1

## Hypercalcemia
Genes: CASR, CYP24A1, F12, SLC34A1

## Megacystis
Dilatation of the bladder postnatally. (Human Phenotype Ontology, HP_0000021)
Genes: ACTG2, MYH11, MYLK

## Akinesia
Inability to initiate changes in activity or movement and to perform ordinary volitional movements rapidly and easily. (Human Phenotype Ontology, HP_0002304)
Genes: GBA1

## Colpocephaly
Colpocephaly is an anatomic finding in the brain manifested by occipital horns that are disproportionately enlarged in comparison with other parts of the lateral ventricles. (Human Phenotype Ontology, HP_0030048)
Genes: COL4A1

